GO term: mRNA metabolic process
Species: Rattus norvegicus
Database: Gene Ontology annotations
Description: The chemical reactions and pathways involving mRNA, messenger RNA, which is responsible for carrying the coded genetic 'message', transcribed from DNA, to sites of protein assembly at the ribosomes.
Identifier: GO:0016071
Synonyms: mRNA metabolism
Parent terms: is a RNA metabolic process
Child terms with annotated genes: mRNA processing (1165); mRNA catabolic process (132); histone mRNA metabolic process (23); mRNA transcription (50); mRNA modification (20); mRNA methylguanosine-cap decapping (12); cytosolic mRNA polyadenylation (4)
Aspect: biological process
Further genes annotated only to more specific terms: 1331
Evidence codes: IEA electronic annotation; ISO sequence orthology; ISS sequence or structural similarity

Genes annotated directly (5):
- Abcc2 (ATP binding cassette subfamily C member 2): acts upstream of or within, ISO
- Cebpg (CCAAT/enhancer binding protein gamma): acts upstream of or within, ISO
- Hnrnpu (heterogeneous nuclear ribonucleoprotein U): acts upstream of or within positive effect, ISO
- Ncbp1 (nuclear cap binding protein subunit 1): involved in, ISS; IEA; ISO
- Tbrg4 (transforming growth factor beta regulator 4): involved in, ISS; IEA; ISO

Genes annotated directly: involved in, ISO (4):
- Ncbp2 (nuclear cap binding protein subunit 2)
- Mettl8 (methyltransferase 8, tRNA N3-cytidine)
- Alyref (Aly/REF export factor)
- Magoh (mago homolog, exon junction complex subunit)

Genes annotated directly: involved in, IEA (4):
- Adarb1 (adenosine deaminase, RNA-specific, B1)
- Mtrex (Mtr4 exosome RNA helicase)
- Adarb2 (adenosine deaminase RNA specific B2)
- Nudt12 (nudix hydrolase 12)

Genes annotated directly: involved in, IEA; ISO (4):
Atxn2l, Eif4a3, Rbm8a, Usp25
